Disease: Silver-Russell Syndrome 1
Species: Rattus norvegicus
Database: Rat Genome Database disease ontology annotations
Description: Clinically heterogeneous condition characterized by severe intrauterine growth retardation, poor postnatal growth, craniofacial features such as a triangular shaped face and a broad forehead, body asymmetry, and a variety of minor malformations. Hypomethylation at distal chromosome 11p15 (ICR1) represents a major cause of the disorder.
Identifier: DOID:9007070
Synonyms: SRS1
Parent terms: is a Silver-Russell syndrome
Evidence codes: ISO sequence orthology

Genes annotated directly (2):
- H19 (H19 imprinted maternally expressed transcript): ISO from OMIM
- Dlk1 (delta like non-canonical Notch ligand 1): ISO from ClinVar
